Gene set: lateral floor plate
Species: Danio rerio
Database: FishEnrichr library Anatomy GeneRIF Predicted zscore
Set type: genes predicted for the term from their co-expression with genes already linked to it

Genes (54):
vox, noto, fgfr1a, her1, tp53, sae1, cyp26a1, hdac1, gpc4, foxa3, dld, her7, fgf4, smo, rbmx, bmp2b, ccnd1, gbx1, alcamb, ddx39ab, dkk1b, hes3, sox32, vangl2, metap2b,
sox11b, vrtn, smarca4a, ddx27, gsc, itga5, apela, snai1a, snw1, pou5f3, mych, rac1a, wnt8-2, tdgf1, slc2a10, amotl2a, fzd7b, foxi1, akap12b, fgf3, etv4, ctcf, sall4, fbl, stm,
dvl2, wnt5b, cdx4, eve1
